LENVATINIB
Homo sapiens, Enrichr library DGIdb Drug Targets 2024

Set type: protein targets of a drug or compound
Resource: https://dgidb.org/

Genes (10):
PDGFRB FGFR1 KDR PDGFRA FLT1 KIT FGFR2 NRAS FLT4 RET
